GO term: GABA-A receptor complex
Species: Danio rerio
Database: Gene Ontology annotations
Description: A protein complex which is capable of GABA-A receptor activity. In human, it is usually composed of either two alpha, two beta and one gamma chain of the GABA-A receptor subunits or 5 chains of the GABA-A receptor subunits rho1-3 (formally known as GABA-C receptor).
Identifier: GO:1902711
Parent terms: is a GABA receptor complex
Aspect: cellular component
Evidence codes: IBA biological aspect of ancestor

Genes annotated directly: part of, IBA (14):
gabra5 gabra2a gabrd gabrr3b gabrg1 gabrb2a gabra6a gabra1 gabra6b gabrr1 gabrr2a gabrb4 gabrb1 gabrb3
